N-(4-aminobenzoyl)-L-glutamate synthetase activity
Arabidopsis thaliana, Gene Ontology annotations

Catalysis of the reaction: 4-aminobenzoate + L-glutamate + ATP = N-(4-aminobenzoyl)-L-glutamate + AMP + diphosphate + H+.

Identifier: GO:0052625
Synonyms: 4-aminobenzoyl amino acid synthetase activity; p-aminobenzoate amino acid synthetase activity; p-aminobenzoyl amino acid synthetase activity; pABA amino acid synthetase activity
Parent terms: is a acid-amino acid ligase activity
Aspect: molecular function
Evidence codes: IDA direct assay

Genes annotated directly (1):
- PBS3 (Auxin-responsive GH3 family protein): enables, IDA PMID:19189963
